Organism: Bos taurus
Source: Gene Ontology annotations
Aspect: biological process
Evidence codes: IBA biological aspect of ancestor

Genes annotated directly (1):
- AMH (anti-Mullerian hormone): involved in, IBA

Further genes annotated to more specific terms (47):
A0A3Q1LHS9, A0A3Q1LPJ9, ACE, ADAM18, ADAM2, ADAM3A, ADGRG1, C24H18orf63, COL9A3, DMRT1, DNAAF11, FSHR, G5E622, G5E6C5, GATA1, GATA3, GATA4, GATA6, GJA1, INHBA, LHCGR, LOC100299732, LOC100847151, LOC101910148, LOC112442047,
LOC112442048, LOC112445787, LOC112447767, LRP2, NKX3-1, NR0B1, NR5A1, RAB13, REN, SCX, SIX4, SOX9, SRD5A1, SRD5A2, TCF21, TFAP2C, UTS2R, WNT2B, WNT4, WNT5A, WT1, ZFP42

GO term: development of primary male sexual characteristics
The process whose specific outcome is the progression of the primary male sexual characteristics over time, from their formation to the mature structures. The primary male sexual characteristics are the testes, and they develop in response to sex hormone secretion.
Identifier: GO:0046546
Parent terms: is a development of primary sexual characteristics; part of male sex differentiation
Child terms with annotated genes: male gonad development (48)
